Organism: Rattus norvegicus
Source: SMPDB, Enrichment Map gene sets
Note: members projected from human orthologs

Genes (17):
Gab2, Mdm2, Stat5a, Pik3r1, Mtor, Jak2, Cdkn1b, Tp53, Crk, Crkl, Skp2, Sos1, Bad, Myc, Bcl2l1, Cbl, Grb2

Pathway: BCR-ABL Action in CML Pathogenesis
Identifier: SMP0031692
